Petrotoga mobilis SJ95: curated Gene Ontology annotations
Source: UniProt-GOA
Evidence codes: IMP mutant phenotype; IPI physical interaction; ISS sequence or structural similarity

protein-DNA complex (cellular component, GO:0032993)
- lexA (LexA repressor): part of, IPI with RefSeq:NC_010003.1 PMID:16897562; part of, IMP PMID:16897562

8-amino-7-oxononanoate synthase activity (molecular function, GO:0008710)
- Pmob_1549 (8-amino-7-oxononanoate synthase): enables, ISS

glycerol kinase activity (molecular function, GO:0004370)
- glpK (Glycerol kinase): enables, ISS

glycine C-acetyltransferase activity (molecular function, GO:0008890)
- Pmob_1549: enables, ISS

pyridoxal phosphate binding (molecular function, GO:0030170)
- Pmob_1549: enables, ISS

sequence-specific DNA binding (molecular function, GO:0043565)
- lexA: enables, IPI with RefSeq:NC_010003.1 PMID:16897562; enables, IMP PMID:16897562

biotin biosynthetic process (biological process, GO:0009102)
- Pmob_1549: involved in, ISS

glycerol metabolic process (biological process, GO:0006071)
- glpK: involved in, ISS
